GO term: bicellular tight junction assembly
Species: Canis lupus familiaris
Database: Gene Ontology annotations
Description: The aggregation, arrangement and bonding together of a set of components to form a tight junction, an occluding cell-cell junction that is composed of a branching network of sealing strands that completely encircles the apical end of each cell in an epithelial sheet.
Identifier: GO:0070830
Synonyms: tight junction formation
Parent terms: is a tight junction assembly; part of apical junction assembly
Aspect: biological process
Evidence codes: IBA biological aspect of ancestor; IDA direct assay; IEA electronic annotation; IMP mutant phenotype

Genes annotated directly (6):
- CLDN6 (claudin 6): involved in, IBA
- CLDN9 (claudin 9): involved in, IBA
- CTNNB1 (catenin beta 1): involved in, IDA PMID:8636221
- OCLN (occludin): involved in, IEA; IBA
- RAB13 (RAB13, member RAS oncogene family): involved in, IMP PMID:12058051; IMP PMID:15096524
- TJP1 (tight junction protein 1): involved in, IDA PMID:8636221

Genes annotated directly: involved in, IEA (7):
ESAM PECAM1 CDH5 MARVELD2 DLG1 TBCD ECT2

Genes annotated directly: involved in, IBA; IEA (4):
CLDN1, CLDN3, OCEL1, POF1B
